# internal N(7)-methylguanine-containing RNA reader activity

Organism: Sus scrofa
Source: Gene Ontology annotations
Aspect: molecular function
Evidence codes: IEA electronic annotation

A protein adaptor that recognizes and binds an RNA molecule modified by N(7)-methylguanine (m7G), a modification present at internal sites of mRNAs and some non-coding RNAs.

Genes annotated directly (1):
- QKI (QKI, KH domain containing RNA binding): enables, IEA

Identifier: GO:0160089
Parent terms: is a protein-RNA adaptor activity
